LINC02387
Homo sapiens, Enrichr library lncHUB lncRNA Co-Expression

Set type: genes whose expression correlates most with the named gene across public RNA-seq samples
Resource: https://amp.pharm.mssm.edu/lnchub/

Genes (100):
- MACROH2A2 (macroH2A.2 histone)
- CRIPTO (cripto, EGF-CFC family member)
- HIC2 (HIC ZBTB transcriptional repressor 2)
- HROB (homologous recombination factor with OB-fold)
- ERBB4 (erb-b2 receptor tyrosine kinase 4)
- ORC6 (origin recognition complex subunit 6)
- MAGEB17 (MAGE family member B17)
- ITFG2 (integrin alpha FG-GAP repeat containing 2)
- FSHR (follicle stimulating hormone receptor)
- CDC25A (cell division cycle 25A)
- TIMCC (TIM double twin CX3C motif chaperone)
- CCDC81 (coiled-coil domain containing 81)
- GSC (goosecoid homeobox)
- ARID3B (AT-rich interaction domain 3B)
- PTMS (parathymosin)
- FOXM1 (forkhead box M1)
- LHX1 (LIM homeobox 1)
- FGF17 (fibroblast growth factor 17)
- OR51Q1 (olfactory receptor family 51 subfamily Q member 1)
- CAMKMT (calmodulin-lysine N-methyltransferase)
- RASL10B (RAS like family 10 member B)
- PRRT1B (proline rich transmembrane protein 1B)
- PPHLN1 (periphilin 1)
- CDCA3 (cell division cycle associated 3)
- MMP15 (matrix metallopeptidase 15)
- CLDN6 (claudin 6)
- RANBP1 (RAN binding protein 1)
- NR6A1 (nuclear receptor subfamily 6 group A member 1)
- OR2T4 (olfactory receptor family 2 subfamily T member 4)
- NOP2 (NOP2 nucleolar protein)
- SLC7A3 (solute carrier family 7 member 3)
- TET1 (tet methylcytosine dioxygenase 1)
- OR14C36 (olfactory receptor family 14 subfamily C member 36)
- KCNK12 (potassium two pore domain channel subfamily K member 12)
- NASP (nuclear autoantigenic sperm protein)
- TRIM71 (tripartite motif containing 71)
- HESX1 (HESX homeobox 1)
- IGF2BP1 (insulin like growth factor 2 mRNA binding protein 1)
- OTX2 (orthodenticle homeobox 2)
- TNNI3 (troponin I3, cardiac type)
- TEDC2 (tubulin epsilon and delta complex 2)
- AFP (alpha fetoprotein)
- SPAM1 (sperm adhesion molecule 1)
- ZIC3 (Zic family zinc finger 3)
- CHD1L (chromodomain helicase DNA binding protein 1 like)
- SLC2A3 (solute carrier family 2 member 3)
- SINHCAF (SIN3-HDAC complex associated factor)
- SP8 (Sp8 transcription factor)
- C13orf42 (chromosome 13 open reading frame 42)
- GDF3 (growth differentiation factor 3)
- RAD51AP1 (RAD51 associated protein 1)
- NCR1 (natural cytotoxicity triggering receptor 1)
- RADIL (Rap associating with DIL domain)
- OR2M7 (olfactory receptor family 2 subfamily M member 7)
- PIK3R5 (phosphoinositide-3-kinase regulatory subunit 5)
- OR52A1 (olfactory receptor family 52 subfamily A member 1)
- TUBB8B (tubulin beta 8B)
- MRPL51 (mitochondrial ribosomal protein L51)
- PLSCR2 (phospholipid scramblase 2)
- ROR2 (ROR family WNT receptor 2)
- CENPV (centromere protein V)
- CCDC141 (coiled-coil domain containing 141)
- CCKBR (cholecystokinin B receptor)
- MSH6 (mutS homolog 6)
- MIXL1 (Mix paired-like homeobox)
- SLC2A14 (solute carrier family 2 member 14)
- FOXH1 (forkhead box H1)
- CYP26A1 (cytochrome P450 family 26 subfamily A member 1)
- PDHB (pyruvate dehydrogenase E1 subunit beta)
- NODAL (nodal growth differentiation factor)
- MYL7 (myosin light chain 7)
- PHB2 (prohibitin 2)
- LEFTY2 (left-right determination factor 2)
- OR10A3 (olfactory receptor family 10 subfamily A member 3)
- FZD5 (frizzled class receptor 5)
- VRTN (vertebrae development associated)
- LMNTD1 (lamin tail domain containing 1)
- SALL4 (spalt like transcription factor 4)
- TPI1 (triosephosphate isomerase 1)
- SLC5A9 (solute carrier family 5 member 9)
- TRPC7 (transient receptor potential cation channel subfamily C member 7)
- PRKAB2 (protein kinase AMP-activated non-catalytic subunit beta 2)
- NEK2 (NIMA related kinase 2)
- DNMT3A (DNA methyltransferase 3 alpha)
- SKA1 (spindle and kinetochore associated complex subunit 1)
- DDX11 (DEAD/H-box helicase 11)
- LEUTX (leucine twenty homeobox)
- TMEM92 (transmembrane protein 92)
- LARP7 (La ribonucleoprotein 7, transcriptional regulator)
- DDX47 (DEAD-box helicase 47)
- CER1 (cerberus 1, DAN family BMP antagonist)
- FZD7 (frizzled class receptor 7)
- LIN28A (lin-28 RNA binding posttranscriptional regulator A)
- EOMES (eomesodermin)
- PRTG (protogenin)
- MAGOHB (mago homolog B, exon junction complex subunit)
- SPSB2 (splA/ryanodine receptor domain and SOCS box containing 2)
- SPINDOC (spindlin interactor and repressor of chromatin binding)
- ACVR2B (activin A receptor type 2B)
- FAM240A (family with sequence similarity 240 member A)
